microRNA set: phosphatidylinositol 3-kinase complex (GO:0005942)
Species: Rattus norvegicus
Database: miEAA, GO Annotations indirect mature

microRNAs (2):
- rno-miR-30c-1-3p
- rno-miR-384-5p
